GO term: U2-type prespliceosome assembly
Species: Drosophila melanogaster
Database: Gene Ontology annotations
Description: The aggregation, arrangement and bonding together of a set of components to form an U2-type prespliceosome.
Identifier: GO:1903241
Synonyms: major prespliceosome assembly; major prespliceosome formation; U2-type prespliceosome formation
Parent terms: is a spliceosomal complex assembly
Aspect: biological process
Evidence codes: IBA biological aspect of ancestor

Genes annotated directly (2):
- barc (barricade): involved in, IBA
- Sf3a2 (Splicing factor 3a subunit 2): involved in, IBA
